Organism: Homo sapiens
Source: Harmonizome dataset CCLE Cell Line Gene Mutation Profiles
Set type: cell line
Association: gene-cell line associations by mutation of gene in cell line
Measurement: gene mutation by hybrid capture sequencing

Genes (77):
AAK1, ADAM17, ADAM28, ADAMTS18, ADAMTS20, ADGRG4, AKAP12, AKAP9, ALPK2, ARID1A, AURKC, BMP4, CACNB2, CAMK2A, CCDC50, CDX2, CHD9, CLTCL1, DST, EIF4B, EP300, EPHA5, FGFR3, FLI1, FN1,
GRIA3, GUCY2C, HIF1A, HSP90B1, ILK, LRP2, MAF, MAML2, MAML3, MAP2K6, MAP3K1, MAP3K14, MAP3K2, MAP3K5, MAPK12, MAPKAPK3, MASTL, MECOM, MSH3, MYB, NCAM1, NCOA3, NEK3, NFIA, NIPBL,
NPAT, NPR1, NR1H2, NR3C1, PAX3, PDE4DIP, PDGFRA, PDGFRB, PHIP, PIK3C2G, PIK3R1, PPP3R1, PREX2, PRKAR1B, PRKCQ, PRKD3, PRKDC, RASGRF1, RBL1, RBPJ, RECQL4, SPEG, TCERG1L, TEC, TPR,
TTN, VEGFC

Set: MJ
